Protruding ear
Homo sapiens, DisGeNET, all sources

UMLS: C1855285
Class: Finding

Score 0.1 to 0.3 (152):
BIN1, APC, ATP6V1A, BLM, CAMK2G, CHRNA7, CLTC, COL3A1, COL4A1, COL6A1, COL6A2, COL6A3, DAG1, DLX4, DPP6, EDNRA, ELN, ERCC2, ERCC3, ERF, EXT1, EYA1, BPTF, FBN1, FKTN,
FGFR1, FOXG1, FLNA, FMR1, KDSR, GJA1, GJB3, GTF2E2, GTF2I, HNRNPK, KIF11, LIG4, LIMK1, LRP4, MAB21L1, MT-CO1, MT-CO2, MT-CO3, MT-ND1, MT-ND4, MT-ND5, MT-ND6, MT-TF, MT-TH, MT-TL1,
MT-TQ, MT-TS1, MT-TS2, MT-TW, MYH3, NDP, NEK1, NHS, OCRL, OTX2, PAX1, PTPN11, NECTIN1, PYCR1, ALDH18A1, RAP1A, RAP1B, RB1, RFC2, RPL10, RPS6KA3, RYR1, SKI, SLC16A2, SON,
TAF1, TFAP2B, TNNI2, TNNT3, TPM2, TRPS1, TTN, KDM6A, CLIP2, WNT7A, RNF113A, KMT2D, KDM5C, TP63, AP1S2, BAZ1B, LARGE1, TBX4, GTF2IRD1, EIF4A3, CUL7, MED12, HUWE1, PQBP1, SPEG,
TRAIP, RXYLT1, POMT1, PLK4, TXNL4A, B4GAT1, CAMTA1, OBSL1, ADNP, CLCF1, FBXL4, TBL2, TUBGCP4, ANKRD11, DSE, POMT2, TBX22, ZDHHC9, KCNK9, MBTPS2, OTUD6B, WNT4, GTPBP2, NSUN2, POMGNT1,
PACS1, FRMD4A, MBD5, PRUNE1, PIEZO2, UPF3B, FKRP, DCAF17, CCDC8, ANTXR1, POMK, POMGNT2, SHANK3, TUBGCP6, SCARF2, CHST14, GJB4, MPLKIP, B3GLCT, B3GALNT2, LGI4, ARX, NALCN, KCTD1, SH3PXD2B,
GTF2H5, CRPPA
